# UV-Induced Skin Damage

Organism: Homo sapiens
Source: Rat Genome Database disease ontology annotations
Evidence codes: IAGP association of genotype and phenotype

Genes annotated directly (1):
- MC1R (melanocortin 1 receptor): IAGP from ClinVar; IAGP from ClinVar PMID:16463023

Identifier: DOID:9002782
Parent terms: is a photosensitivity disease
